Gene set: skin epidermis development
Species: Homo sapiens
Database: Harmonizome dataset GO Biological Process Annotations 2023
Link: http://amigo.geneontology.org/amigo/term/GO_0098773
Set type: biological process
Association: gene-biological process associations from curated gene annotations
Measurement: association by literature curation

Genes (22):
CLDN1, ABCA12, KRT16, TMEM79, ALOXE3, ALOX12, MET, FLG2, DLL1, IL18, TP63, SFN, UGCG, CLDN4, FA2H, ALOX12B, FGFR1, GATA6, LSR, KDF1, HRNR, STMN1
